# mitotic cell cycle in stimulated CD4 T cells (M4.9)

Organism: Homo sapiens
Source: Blood transcription modules (Li and others, 2014)

Genes (16):
- CENPE (centromere protein E)
- CDC6 (cell division cycle 6)
- PLK4 (polo like kinase 4)
- RAD51 (RAD51 recombinase)
- DONSON (DNA replication fork stabilization factor DONSON)
- GMNN (geminin DNA replication inhibitor)
- EZH2 (enhancer of zeste 2 polycomb repressive complex 2 subunit)
- TRIP13 (thyroid hormone receptor interactor 13)
- CENPF (centromere protein F)
- SPDL1 (spindle apparatus coiled-coil protein 1)
- RRM1 (ribonucleotide reductase catalytic subunit M1)
- MASTL (microtubule associated serine/threonine kinase like)
- ZNF367 (zinc finger protein 367)
- KIF14 (kinesin family member 14)
- NCAPH (non-SMC condensin I complex subunit H)
- RBBP8 (RB binding protein 8, endonuclease)
